Organism: Homo sapiens
Source: miEAA, miRTarBase mature

microRNAs (1):
hsa-miR-192-5p

microRNA set: SAMD3
